Organism: Homo sapiens
Source: Gene Ontology annotations
Aspect: biological process
Evidence codes: IEA electronic annotation; IMP mutant phenotype; ISS sequence or structural similarity

Genes annotated directly (3):
- CLN6 (CLN6 transmembrane ER protein): involved in, IMP PMID:16857350
- GM2A: involved in, IEA
- ABCA2 (ATP binding cassette subfamily A member 2): involved in, ISS

Further genes annotated to more specific terms (25):
- ST3GAL3 (ST3 beta-galactoside alpha-2,3-sialyltransferase 3)
- ST3GAL2 (ST3 beta-galactoside alpha-2,3-sialyltransferase 2)
- ST8SIA2 (ST8 alpha-N-acetyl-neuraminide alpha-2,8-sialyltransferase 2)
- PSAP (prosaposin)
- ST8SIA6 (ST8 alpha-N-acetyl-neuraminide alpha-2,8-sialyltransferase 6)
- B4GALNT1 (beta-1,4-N-acetyl-galactosaminyltransferase 1)
- NEU4 (neuraminidase 4)
- ST6GALNAC5 (ST6 N-acetylgalactosaminide alpha-2,6-sialyltransferase 5)
- ST8SIA4 (ST8 alpha-N-acetyl-neuraminide alpha-2,8-sialyltransferase 4)
- NEU3 (neuraminidase 3)
- B4GALT5 (beta-1,4-galactosyltransferase 5)
- ST8SIA3 (ST8 alpha-N-acetyl-neuraminide alpha-2,8-sialyltransferase 3)
- ARSA (arylsulfatase A)
- HEXA (hexosaminidase subunit alpha)
- NEU1 (neuraminidase 1)
- ST3GAL5 (ST3 beta-galactoside alpha-2,3-sialyltransferase 5)
- B4GALT6 (beta-1,4-galactosyltransferase 6)
- NEU2 (neuraminidase 2)
- ST3GAL1 (ST3 beta-galactoside alpha-2,3-sialyltransferase 1)
- HEXB (hexosaminidase subunit beta)
- GLB1 (galactosidase beta 1)
- ST6GALNAC3 (ST6 N-acetylgalactosaminide alpha-2,6-sialyltransferase 3)
- ST6GALNAC4 (ST6 N-acetylgalactosaminide alpha-2,6-sialyltransferase 4)
- B3GALT4 (beta-1,3-galactosyltransferase 4)
- ST6GALNAC6 (ST6 N-acetylgalactosaminide alpha-2,6-sialyltransferase 6)

GO term: ganglioside metabolic process
The chemical reactions and pathways involving ceramide oligosaccharides carrying in addition to other sugar residues, one or more sialic acid residues.
Identifier: GO:0001573
Synonyms: ganglioside metabolism
Parent terms: is a ceramide metabolic process; is a glycosphingolipid metabolic process
Child terms with annotated genes: ganglioside biosynthetic process (16); ganglioside catabolic process (10)
